# Collagenous colitis

Organism: Homo sapiens
Source: Enrichr library Rare Diseases AutoRIF Gene Lists
Set type: genes associated with a disease
Resource: https://amp.pharm.mssm.edu/geneshot/

Genes (126):
- ACD (ACD shelterin complex subunit and telomerase recruitment factor)
- ADA (adenosine deaminase)
- AGA (aspartylglucosaminidase)
- APP (amyloid beta precursor protein)
- ASPA (aspartoacylase)
- ATM (ATM serine/threonine kinase)
- BOK (BCL2 family apoptosis regulator BOK)
- C3 (complement C3)
- CASP3 (caspase 3)
- CCL11 (C-C motif chemokine ligand 11)
- CCL2 (C-C motif chemokine ligand 2)
- CCL20 (C-C motif chemokine ligand 20)
- CCL22 (C-C motif chemokine ligand 22)
- CCL3 (C-C motif chemokine ligand 3)
- CCL4 (C-C motif chemokine ligand 4)
- CCL5 (C-C motif chemokine ligand 5)
- CCL7 (C-C motif chemokine ligand 7)
- CCN2 (cellular communication network factor 2)
- CCR2 (C-C motif chemokine receptor 2)
- CCR3 (C-C motif chemokine receptor 3)
- CCR4 (C-C motif chemokine receptor 4)
- CD14 (CD14 molecule)
- CD1A (CD1a molecule)
- CD1D (CD1d molecule)
- CD3E (CD3 epsilon subunit of T-cell receptor complex)
- CD4 (CD4 molecule)
- CD44 (CD44 molecule (IN blood group))
- CD46 (CD46 molecule)
- CD68 (CD68 molecule)
- CD69 (CD69 molecule)
- CD9 (CD9 molecule)
- CFP (complement factor properdin)
- CGA (glycoprotein hormones, alpha polypeptide)
- CHUK (component of inhibitor of nuclear factor kappa B kinase complex)
- CLDN1 (claudin 1)
- CTLA4 (cytotoxic T-lymphocyte associated protein 4)
- CTNNB1 (catenin beta 1)
- CX3CL1 (C-X3-C motif chemokine ligand 1)
- CX3CR1 (C-X3-C motif chemokine receptor 1)
- CXCL10 (C-X-C motif chemokine ligand 10)
- CXCL11 (C-X-C motif chemokine ligand 11)
- CXCL8 (C-X-C motif chemokine ligand 8)
- CXCL9 (C-X-C motif chemokine ligand 9)
- CXCR1 (C-X-C motif chemokine receptor 1)
- CXCR2 (C-X-C motif chemokine receptor 2)
- CYP3A4 (cytochrome P450 family 3 subfamily A member 4)
- DLD (dihydrolipoamide dehydrogenase)
- DR1 (down-regulator of transcription 1)
- DUSP1 (dual specificity phosphatase 1)
- EPX (eosinophil peroxidase)
- F11R (F11 receptor)
- FAP (fibroblast activation protein alpha)
- FCAR (Fc alpha receptor)
- FGF2 (fibroblast growth factor 2)
- FOXP3 (forkhead box P3)
- FTCD (formimidoyltransferase cyclodeaminase)
- GAST (gastrin)
- GDA (guanine deaminase)
- HFE (homeostatic iron regulator)
- HLA-A (major histocompatibility complex, class I, A)
- HLA-DRB1 (major histocompatibility complex, class II, DR beta 1)
- HP (haptoglobin)
- HRC (histidine rich calcium binding protein)
- IKBKB (inhibitor of nuclear factor kappa B kinase subunit beta)
- IKBKE (inhibitor of nuclear factor kappa B kinase subunit epsilon)
- IL10 (interleukin 10)
- IL15 (interleukin 15)
- IL17A (interleukin 17A)
- IL17C (interleukin 17C)
- IL2 (interleukin 2)
- IL37 (interleukin 37)
- IL4 (interleukin 4)
- IL6 (interleukin 6)
- IRAK2 (interleukin 1 receptor associated kinase 2)
- IRAK3 (interleukin 1 receptor associated kinase 3)
- IRF4 (interferon regulatory factor 4)
- ITCH (itchy E3 ubiquitin protein ligase)
- KIT (KIT proto-oncogene, receptor tyrosine kinase)
- KRT7 (keratin 7)
- MAGI1 (membrane associated guanylate kinase, WW and PDZ domain containing 1)
- MAGI2 (membrane associated guanylate kinase, WW and PDZ domain containing 2)
- MAGI3 (membrane associated guanylate kinase, WW and PDZ domain containing 3)
- MALL (mal, T cell differentiation protein like)
- MARCO (macrophage receptor with collagenous structure)
- MBP (myelin basic protein)
- MED1 (mediator complex subunit 1)
- MIB1 (MIB E3 ubiquitin protein ligase 1)
- MKI67 (marker of proliferation Ki-67)
- MMP13 (matrix metallopeptidase 13)
- MPO (myeloperoxidase)
- MSC (musculin)
- MUM1
- NNT (nicotinamide nucleotide transhydrogenase)
- NOD2 (nucleotide binding oligomerization domain containing 2)
- NOS1 (nitric oxide synthase 1)
- NOS2 (nitric oxide synthase 2)
- NOS3 (nitric oxide synthase 3)
- OCLN (occludin)
- OSCAR (osteoclast associated Ig-like receptor)
- OTC (ornithine transcarbamylase)
- PALM (paralemmin)
- PARD3 (par-3 family cell polarity regulator)
- PDCD1 (programmed cell death 1)
- PDGFRB (platelet derived growth factor receptor beta)
- POR (cytochrome p450 oxidoreductase)
- PTEN (phosphatase and tensin homolog)
- PTGS2 (prostaglandin-endoperoxide synthase 2)
- PTS (6-pyruvoyltetrahydropterin synthase)
- RAN (RAN, member RAS oncogene family)
- REN (renin)
- RHO (rhodopsin)
- RNASE3 (ribonuclease A family member 3)
- RORC (RAR related orphan receptor C)
- SCD (stearoyl-CoA desaturase)
- SFTPD (surfactant protein D)
- SLC9A2 (solute carrier family 9 member A2)
- SRI (sorcin)
- STAT3 (signal transducer and activator of transcription 3)
- STS (steroid sulfatase)
- TGFB1 (transforming growth factor beta 1)
- TJP1 (tight junction protein 1)
- TLR5 (toll like receptor 5)
- TNF (tumor necrosis factor)
- TPM3 (tropomyosin 3)
- TPO (thyroid peroxidase)
- UNG (uracil DNA glycosylase)
